# glycerophosphocholine phosphodiesterase activity

Organism: Drosophila melanogaster
Source: Gene Ontology annotations
Aspect: molecular function
Evidence codes: IBA biological aspect of ancestor

Catalysis of the reaction: H2O + L-1-glycero-3-phosphocholine = glycerol-3-phosphate + choline.

Genes annotated directly: enables, IBA (5):
- CG11619 (uncharacterized protein)
- CG18135 (uncharacterized protein)
- CG2818 (uncharacterized protein)
- CG3942 (uncharacterized protein)
- CG9394 (uncharacterized protein)

Identifier: GO:0047389
Parent terms: is a phosphoric diester hydrolase activity
